Organism: Caenorhabditis elegans
Source: Alliance of Genome Resources disease annotations
Evidence codes: IEA electronic annotation

Associated genes (1):
- algn-5 (Dolichyl-phosphate beta-glucosyltransferase;dolichyl-phosphate beta-glucosyltransferase): implicated via orthology, IEA based on ALG5 (Hsa)

Disease: polycystic kidney disease 7
A autosomal dominant polycystic kidney disease characterized by the development of small kidney cysts and renal interstitial fibrosis causing adult-onset progressive loss of kidney function leading to end-stage kidney disease after around 60 years of age that has material basis in heterozygous mutation in the ALG5 gene on chromosome 13q13.
Identifier: DOID:0060952
Synonyms: ALG5-RELATED DISORDER; PKD7
Parent terms: is a autosomal dominant polycystic kidney disease
